# Fanconi Anemia

Organism: Homo sapiens
Source: Comparative Toxicogenomics Database

Marker or mechanism genes (11):
- FANCM (FA complementation group M): PMID 16116422
- FANCL (FA complementation group L): PMID 12973351, 19405097
- RAD51C (RAD51 paralog C): PMID 20400963
- MX1 (MX dynamin like GTPase 1): PMID 9389754
- FANCG (FA complementation group G): PMID 10807541, 11093276
- SLX4 (SLX4 structure-specific endonuclease subunit): PMID 21240275, 21240276, 21240277
- FANCA (FA complementation group A): PMID 22482891
- TNF (tumor necrosis factor): PMID 22628295
- FANCD2 (FA complementation group D2): PMID 14667412
- BRIP1 (BRCA1 interacting DNA helicase 1): PMID 20639400
- FANCC (FA complementation group C): PMID 22482891

Identifier: MESH:D005199
